Organism: Homo sapiens
Source: Enrichr library Rummagene signatures
Set type: gene sets mined from supplementary tables of open-access papers
Resource: https://rummagene.com/

Labelled down (190):
OVOL2, DUSP19, WDR75, STIL, ZNF839, KIF20A, PCDHB8, PRSS16, GIN1, AMOT, TSPAN5, ESRP1, GRAMD1C, SNX10, FBXL2, ATRNL1, BDH1, RAD51, ADAMTS9, PYROXD1, FAM161A, SLC4A10, USPL1, DSCAM, SAMD11,
RTKN2, ITGA2, MET, CDCA7, GPX8, NUDT6, TRAIP, CHIC1, DTL, RFC4, ATF2, ZBTB3, EFCAB7, IVNS1ABP, KAZALD1, SOCS2, PRIM1, MTRFR, MAB21L4, SKA1, SPEF2, TTC5, ARAP1, CDH11, SLC24A1,
NGEF, LNX1, GPATCH11, DEPDC1, ZBTB26, SGCG, COMMD2, CDCA7L, RGS3, CCNA2, RANBP6, KLF8, MOCS1, JAGN1, ZNF180, ZNF512, KCNJ8, RMND1, DLGAP5, CXXC5, PMP22, CKAP2L, BLM, PSRC1, JADE1,
NAP1L2, BCAS1, ZNF692, FAM234B, SPDEF, KLHL9, ARHGAP11A, MIS18BP1, ZMYM1, BORA, TGM1, RFXAP, CENPF, ASPM, POFUT3, POLK, SKP2, KCTD20, FLRT3, ZFP69, GTF2H2, ZMYND8, GCNT1, VPS72, TXLNB,
DKK1, KBTBD3, WDR35, DOK7, SRARP, G2E3, MMP16, PRR15L, ORC5, NUDT12, LRRC20, CDYL2, ZRANB3, PWWP3B, CNGB3, KBTBD7, DDX17, FASTKD1, SLX4, WDHD1, PACSIN1, CENPI, GTF2H2C_2, DCLRE1A, TPX2,
TGFB3, NTF4, CALHM2, TTK, CSTF2T, OXNAD1, HMCN1, ERCC6L, UBA5, POLD3, PCDHB13, RGS14, CEP57L1, BRINP3, SPEG, GTF2H2C, BCAN, TIPIN, RUNDC3B, SPC25, IKZF2, NAIP, FSTL5, BUB1, POT1,
KIF23, PATZ1, RFESD, PLK1, NDC80, KIF18A, PTPN21, FOXP1, CREB3L4, RAD51AP1, EXOSC9, BUB1B, NUF2, EPN3, ATP6V0A4, PABPC4L, NCAPH, DTWD1, ISCA2, AKAP9, FIGN, FPGT, HNRNPDL, METTL5, IFTAP,
PLA2G4F, AARD, DYNC2H1, MANEA, RNF43, MMACHC, AEBP1, RAB27B, BRIP1, PRXL2C, PTGER3, CENPE, TARS2, PBK, NOSTRIN

Gene set: PMC4322992-oncotarget-05-12111-s002.xlsx-H Synergistic DEGs DOWN-Unnamed 0
Study: PMC4322992
